# NR2C2 (nuclear receptor subfamily 2 group C member 2) (part 3 of 3)

Organism: Homo sapiens
Source: UniBind robust binding sites
Method: ChIP-seq peaks with a well-placed motif match, within 1000 bases of a transcription start site; from most of the collection's experiments

Genes with a site, most supported first, continued:
AC011815.1, AC090229.1, ELP2, SLC39A6, ENSG00000288917, TPGS2, KIAA1328, SIGLEC15, IER3IP1, ENSG00000267228, DYM, ACAA2, SCARNA17, ENSG00000252139, ENSG00000267322, CXXC1, SKA1, LINC01929, BOD1L2, AC100775.1, ATP8B1-AS1, NEDD4L, AC105105.1, PHLPP1, KDSR,
KDSR-DT, DSEL, DSEL-AS1, TIMM21, FBXO15, CYB5A, AC090398.2, C18orf63, CNDP2, ZNF407, ZNF407-AS1, AC015819.2, ZNF236, ZNF236-DT, ATP9B, CTDP1, CTDP1-DT, AC068473.5, PLPP2, MADCAM1, MED16, RNU6-9, ABCA7, ENSG00000279753, GPX4,
ENSG00000267736, ATP5F1D, CIRBP, FAM174C, ENSG00000279488, RPS15, C19orf25, REEP6, PCSK4, ADAMTSL5, MBD3, UQCR11, ENSG00000267059, AC005256.1, ATP8B3, AC012615.5, MKNK2, TIMM13, GADD45B, TLE6, TLE5, GNA15-DT, NFIC, ENSG00000266959, CACTIN,
APBA3, MRPL54, DAPK3, EEF2, ZBTB7A, MAP2K2, MPND, SH3GL1, MYDGF, TICAM1, RPL36, HSD11B1L, MICOS13, ENSG00000289543, NDUFA11, ENSG00000267740, ENSG00000284490, MLLT1, CLPP, AC011491.3, KHSRP, CRB3, AC010503.1, AC010503.2, MIR6791,
ENSG00000269680, AC025278.1, ENSG00000269761, ENSG00000283679, ZNF557, MBD3L3, PNPLA6, XAB2, PET100, ENSG00000268400, TRAPPC5, MAP2K7, AC010336.1, AC010336.2, TIMM44, AC010336.8, ELAVL1, CERS4, ENSG00000167774, RPS28, NDUFA7, PRAM1, ZNF317, ZNF559, ZNF559-ZNF177,
ZNF562, AC020931.1, EIF3G, ICAM5, ICAM4-AS1, ENSG00000167807, FDX2, ICAM3, RAVER1, KEAP1, CDKN2D, DNM2, MIR638, TMED1, C19orf38, LDLR, ENSG00000267082, ANGPTL8, SWSAP1, AC024575.1, PRKCSH, ODAD3, ELOF1, ACP5, ZNF441,
ZNF700, ENSG00000267179, ZNF799, ENSG00000268744, ZNF443, ENSG00000268870, ZNF791, ZNF490, WDR83OS, ENSG00000269590, DHPS, ENSG00000285589, HOOK2, JUNB, RNASEH2A, LYL1, AC011446.3, YJU2B, ZSWIM4, PODNL1, DCAF15, RFX1, AC022098.4, PALM3, ENSG00000266913,
PKN1, MIR1470, PGLYRP2, ENSG00000269516, OR10H3, UCA1, CLEC4OP, FAM32A, EPS15L1, F2RL3, BABAM1, ENSG00000269307, ABHD8, MRPL34, GTPBP3, BST2, BISPR, HMGB3P29, AC010319.3, TMEM221, PGLS, PGLS-DT, RPL18A, ENSG00000273654, MAST3,
IQCN, MIR3189, LRRC25, ISYNA1, KXD1, UBA52, COPE, DDX49, TMEM161A, ENSG00000064489, RFXANK, BORCS8, SUGP1, GATAD2A, ENSG00000266904, ZNF56P, AC123912.2, ZNF681, LINC00662, LINC02987, LOC124904682, POP4, CCNE1, URI1, DPY19L3,
DPY19L3-DT, NUDT19, ENSG00000267475, ENSG00000289378, AC008738.6, CEBPA, CEBPA-DT, LSM14A, AC010504.1, PDCD2L, ZNF302, SCGB2B2, ENSG00000279329, LINC02965, HPN, LSR, TMEM147, TMEM147-AS1, COX6B1, ZNF146, ZNF565, LINC00665, AC092295.1, ZNF260, ZNF461,
ZNF850, ZNF850-DT, ZNF790-AS1, ZNF420, AC010632.1, ZNF383, ZNF570, ZNF569, DPF1, CATSPERG, MAP4K1-AS1, AC104534.1, SARS2, MRPS12, ENSG00000213926, GMFG, SAMD4B, AC011445.2, PAF1, MED29, TIMM50, EID2, PSMC4, ZNF780B, NUMBL,
EGLN2, AC011510.1, HNRNPUL1, PCAT19, AC243960.3, ENSG00000289298, CEACAM21, AC243960.1, CD79A, ARHGEF1, RABAC1, DEDD2, ZNF283, ZNF45, ZNF230, ZNF230-DT, ZNF222, ENSG00000267022, ENSG00000267144, ZNF233, ZNF235, ZNF112, CEACAM19, ENSG00000236807, LOC124900431,
CLPTM1, ZNF296, ERCC1, RTN2, OPA3, ENSG00000267395, SYMPK, IRF2BP1, ENSG00000279161, PRKD2, AP2S1, TMEM160, LOC124904731, CCDC9, AC008532.1, KPTN, ENSG00000268061, NOP53, SULT2A1, SPHK2, RPL18, AC022154.1, SEC1P, MAMSTR, PPP1R15A,
NUCB1, BAX, AC026803.2, SNRNP70, LIN7B, C19orf73, HRC, TRPM4, CD37, PRR12, BCL2L12, IRF3, TBC1D17, AKT1S1, ATF5, NUP62, AC008655.2, NR1H2, KLK13, CTU1, SIGLEC17P, ENSG00000269580, SPACA6, MIRLET7E, MIR99B,
MIR125A, SPACA6-AS1, ZNF613, ZNF841, ZNF766, ZNF480, AC010320.3, ZNF320, ZNF702P, ZNF160, NDUFA3, OSCAR, PRPF31, TFPT, RPS9, AC245052.1, ENSG00000224579, ENSG00000267265, RPL28, UBE2S, CCDC106, U2AF2, EPN1, AC008735.2, ZNF787,
ENSG00000279794, ZNF264, ZNF805, ZNF460, ZNF460-AS1, ZNF749, ZNF773, ZNF416, ZNF530, ZNF211, ENSG00000268750, ZNF587B, ZNF417, ENSG00000269476, ZNF256, ZNF274, ZNF8-ERVK3-1, ZNF8-DT, ZNF8, ERVK3-1, A1BG, ZNF324B, SLC27A5, AC012313.9, ZBTB45,
RPL23AP79, ENSG00000269032, SH3YL1, ACP1, ENSG00000290112, RNASEH1, RNASEH1-DT, ENSG00000286905, RPS7, LOC124907726, COLEC11, RSAD2, CMPK2, ID2, ID2-AS1, YWHAQ, GRHL1, RRM2, ODC1, ENSG00000257135, RAD51AP2, SMC6, GEN1, KCNS3, TTC32,
ENSG00000271991, LDAH, AC012506.2, MFSD2B, PFN4, NCOA1, EFR3B, ASXL2, AGBL5, AGBL5-AS1, PREB, MPV17, PPM1G, NRBP1, ZNF512, ENSG00000259080, SUPT7L, SLC4A1AP, ENSG00000227938, PPP1CB, LOC100505774, TRMT61B, WDR43, YPEL5, LBH,
LCLAT1, DPY30, ENSG00000288937, ENSG00000119812, NDUFAF7, CEBPZ, CDC42EP3, RNU6-951P, GALM, SRSF7, GEMIN6, THUMPD2, AC009413.2, AC010883.3, PREPL, CAMKMT, SRBD1, EPCAM, ENSG00000234690, MSH2, FBXO11, LOC100506235, PSME4, CIMIP6, MTIF2,
PRORSD1P, CCDC88A, CFAP36, PPP4R3B-DT, PPP4R3B, PNPT1, PUS10, PEX13, SANBR, FAM161A, ENSG00000289247, COMMD1, UGP2, ENSG00000289943, SERTAD2, RAB1A, ACTR2, ENSG00000273763, LOC105369167, MEIS1, C1D, PPP3R1, AC017083.1, ANTXR1, NFU1,
GMCL1, MXD1, TIA1, PCYOX1, MCEE, MPHOSPH10, ZNF638, ENSG00000289615, EXOC6B, FBXO41, ALMS1, ENSG00000285068, NAT8, TPRKB, DGUOK, MOB1A, MTHFD2, AC073263.2, DCTN1, INO80B, INO80B-WBP1, WBP1, MOGS, AC005041.5, AUP1,
HTRA2, MRPL19, ENSG00000200488, ENSG00000182814, TMSB10, AC022210.2, RETSAT, ELMOD3, CAPG, MAT2A, PARTICL, GGCX, TMEM150A, POLR1A, PTCD3, MRPL35, KDM3A, CHMP3, CHMP3-AS1, FABP1, EIF2AK3, EIF2AK3-DT, IGKC, KCNIP3, STARD7,
ENSG00000204685, KANSL3, LMAN2L, COX5B, AC079447.1, C2orf15, REV1, PDCL3, RNF149, MIR5696, SLC67A2, TMEM182, LINC01159, MRPS9, MRPS9-AS2, LINC02946, NCK2, AC009505.1, GCC2-AS1, RANBP2, CCDC138, BUB1, LOC105373554, AC017002.6, ANAPC1,
ENSG00000278962, RGPD8, POLR1B, CHCHD5, SLC35F5, CCDC93, ENSG00000279227, INSIG2, DBI, C2orf76, TSN, AC068282.2, IWS1, PTPN18, FAM168B, PLEKHB2, LINC03124, LINC02631, AC092620.2, ORC4, MBD5, AC105402.4, LOC105373682, ARL5A, FMNL2,
WDSUB1, BAZ2B-AS1, NOSTRIN, LRP2, PPIG, PHOSPHO2, CFAP210, ENSG00000213160, DCAF17, METTL8, SP3, WIPF1, AC010894.3, ATF2, MIR933, AC096649.1, ATP5MC3, LNPK, MTX2, HNRNPA3, AC079305.3, MIR4444-1, CHROMR, ENSG00000237964, CWC22,
DNAJC10, ZC3H15, ITGAV, ENSG00000224063, ENSG00000226553, SLC40A1, ASNSD1, ASDURF, ENSG00000286165, OSGEPL1, OSGEPL1-AS1, NEMP2, NEMP2-DT, GLS, STAT1, STAT4-AS1, STK17B, CCDC150, ENSG00000282836, COQ10B, SGO2, CLK1, NIF3L1, PPIL3, NDUFB3,
HYCC2, CFLAR, NOP58, BMPR2, AC064836.3, ENSG00000289490, RAPH1, PARD3B, METTL21A, IDH1, AC122136.1, PECR, TMEM169, SMARCAL1, ENSG00000235042, RPL37A, RPL37A-DT, ENSG00000233143, TNS1, CATIP-AS1, ENSG00000288819, BCS1L, ZNF142, CYP27A1, LOC124906119,
CFAP65-AS1, TUBA4A, TUBA4B, STK11IP, FARSB, FAM124B, SLC19A3, CAB39, ARMC9, LINC00471, PTMA, ENSG00000289018, NPPC, EIF4E2, TIGD1, MIR5001, GIGYF2, ENSG00000289129, DGKD, LRRFIP1, LINC02610, AC012485.1, NDUFA10, CAPN10, CAPN10-DT,
AGXT, MTERF4, ENSG00000289253, DTYMK, ING5, TRIB3, CSNK2A1, FKBP1A, ENSG00000274322, MIR6869, NSFL1C, RPL19P1, PCED1A, VPS16, PTPRA, ITPA, ENSG00000289494, AL356414.1, PRNP, GPCPD1, SHLD1, CHGB, CRLS1, MCM8-AS1, SNAP25,
SNAP25-AS1, MKKS, TASP1, KIF16B, ENSG00000273998, SNX5, MGME1, KAT14, PET117, DZANK1, POLR3F, RBBP9, SEC23B, SMIM26, ENSG00000284776, RIN2, AL121761.1, LINC00656, ENSG00000234832, GZF1, CST7, APMAP, AL035661.2, GINS1, NINL,
NANP, ZNF337-AS1, ZNF337, ENSG00000226465, FRG1CP, ENSG00000291100, FRG1BP, BCL2L1, PDRG1, RNA5SP481, TM9SF4, KIF3B, ENSG00000287850, AL133343.1, COMMD7, ENSG00000285382, BPIFB2, E2F1, PXMP4, ZNF341, LOC124904890, EIF2S2, AHCY, PIGU, TP53INP2,
ACSS2, MYH7B, GSS, TRPC4AP, GDF5, CEP250, MIR1289-1, CPNE1, RBM12, EPB41L1, RAB5IF, TLDC2, AL109614.1, SNHG17, SNHG11, RALGAPB, PPP1R16B, SACK1D, TOP1, FITM2, HNF4A-AS1, TTPAL, SERINC3, PIGT, DNTTIP1,
WFDC3, PCIF1, AL162458.1, SLC35H1, LOC124904917, TP53RK, ENSG00000271784, LOC100131496, ENSG00000289895, NCOA3, SULF2, AL357558.3, CSE1L, CSE1L-DT, DDX27, ZNFX1, ZFAS1, SNORD12C, ENSG00000274760, ENSG00000277830, SLC9A8, SNAI1, AL161937.1, LINC01275, LINC01273,
RIPOR3-AS1, ENSG00000235415, CYP24A1, PFDN4, CASS4, RTF2, RAE1, VAPB, STX16, STX16-NPEPL1, CTSZ, ATP5F1E, ENSG00000289837, AL357033.3, GID8, YTHDF1, BIRC7, FNDC11, RNU1-134P, UCKL1, OPRL1, LOC102724023, NRIP1, LINC01692, MRPL39,
HEMK2, ENSG00000156273, GRIK1-AS3, SOD1, ENSG00000234509, SCAF4, CFAP298, CFAP298-TCP10L, IFNAR2, IFNAR2-IL10RB, IFNAR1, ENSG00000289238, DNAJC28, DONSON, ENSG00000237945, ATP5PO, LOC124905013, VPS26C, AP001412.1, KCNJ6, DSCR4, DSCR8, ENSG00000289445, PSMG1, SH3BGR,
PRDM15, NDUFV3, AP001046.1, LINC01679, HSF2BP, RRP1B, AP001053.1, RRP1, ENSG00000289546, CFAP410, AP001062.2, ENSG00000182912, ADARB1, SSR4P1, ENSG00000260924, ENSG00000289481, SLC25A1, HIRA, MRPL40, UFD1-AS1, C22orf39, LINC00896, ENSG00000277971, MED15, CRKL,
LZTR1, AC002470.1, YDJC, ENSG00000284630, YPEL1, PPM1F, ENSG00000224086, TOP3B, ZNF280A, CHCHD10, SLC2A11, AP000350.5, SPECC1L, ENSG00000215464, SPECC1L-ADORA2A, SNRPD3, GUCD1, GGT1, LRRC75B, TFIP11, TFIP11-DT, HSCB, CHEK2, XBP1, Z93930.2,
Z93930.3, THOC5, NIPSNAP1, NF2, ZMAT5, UQCR10, AC004882.3, LIF, LIF-AS2, SF3A1, CCDC157, MORC2, TUG1, SFI1, PISD, PRR14L, DEPDC5, RTCB, TIMP3, TOM1, AL008635.1, Z82244.1, MCM5, MB, MYH9,
TXN2, MPST, ENSG00000287236, GGA1, ENSG00000100101, NOL12, ANKRD54, EIF3L, PICK1, PLA2G6, RPS19BP1, ADSL, ENSG00000284431, MRTFA, L3MBTL2, TOB2, ENSG00000289841, DESI1, XRCC6, SNU13, C22orf46P, SREBF2, NAGA, Z99716.2, TCF20,
ARFGAP3, EFCAB6, EFCAB6-DT, PARVB, PPARA, TRMU, ZBED4, BX539320.1, PIM3, MIR6821, TRABD, SCO2, KLHDC7B, TRNT1, LOC124906209, EDEM1, AC026202.2, AC026202.3, LOC105376944, RAD18, THUMPD3, AC026191.1, TADA3, ARPC4, ARPC4-TTLL3,
RPUSD3, JAGN1, PRRT3-AS1, PRRT3, BRK1, SEC13, TAMM41, PPARG, NUP210, HDAC11, HDAC11-AS1, XPC, LSM3, MRPS25, RBSN, ENSG00000289750, EAF1, METTL6, BTD, RAB5A, EFHB, ZNF385D-AS1, NR1D2, THRB, ENSG00000228791,
CMC1, GPD1L, DYNC1LI1, CNOT10, UBP1, PDCD6IP, PDCD6IP-DT, ENSG00000288972, VILL, OXSR1, EXOG, ENSG00000284669, CSRNP1, AC092053.2, RPSA, EIF1B, ENTPD3-AS1, ZNF620, ZNF621, AC099541.1, TRAK1, CCDC13-AS1, HIGD1A, ENSG00000280571, KRABD1-AS1,
KRABD1, ENSG00000273291, POMGNT2, TCAIM, AC104187.1, C3orf86P, KIAA1143, KIF15, FYCO1, ENSG00000288717, CCRL2, CCR5AS, CCDC12, SETD2, ENSG00000227398, SMARCC1, NME6, ENSG00000289043, ENSG00000164053, AC134772.1, UQCRC1, PRKAR2A, PRKAR2A-AS1, MIR191, IMPDH2,
AC137630.3, QARS1, USP19, IP6K1, MIR5193, IFRD2, RASSF1, RASSF1-AS1, NPRL2, CYB561D2, ENSG00000272104, TMEM115, AC096920.1, MANF, ENSG00000288988, DCAF1, ABHD14B, ENSG00000272762, ACY1, RPL29, ALAS1, PHF7, BAP1, UQCC5, GNL3,
PBRM1, STIMATE, STIMATE-MUSTN1, TKT, DCP1A, CCDC66, ARHGEF3, AC097358.2, CFAP20DC, ENSG00000243295, THOC7, ATXN7, FRMD4B, LINC00870, AC112219.2, AC134508.2, SHQ1, LINC00506, CHMP2B, MIR4795, HTR1F, LOC105377198, CGGBP1, C3orf38, NSUN3,
DHFR2, CRYBG3, ENSG00000282527, TBC1D23, TFG, SENP7, ZBTB11, ZBTB11-AS1, CEP97, SLC35A5, ATG3, RMP64, GSK3B-DT, EAF2, IQCB1, FAM162A, KPNA1, LOC107984000, HSPBAP1, HACD2, ENSG00000239523, MYLK, CCDC14, OSBPL11, ZXDC,
EEFSEC, ACAD9, ACAD9-DT, ISY1, ISY1-RAB43, ENSG00000288996, CNBP, LOC105374101, COPG1, ASTE1, NEK11, ENSG00000250129, NUDT16L2P, NUDT16-DT, UBA5, ACAD11, TF, ENSG00000243832, PCCB, SLC35G2, FAIM, SLC25A36, TFDP2, ATR, U2SURP,
U2SURP-AS1, CHST2, PLOD2, PLSCR2, ENSG00000279320, PLSCR1, HLTF, HLTF-AS1, HPS3, COMMD2, PFN2, SELENOT, AADACP1, MBNL1-AS1, DHX36, TIPARP, LINC00886, MFSD1, AC080013.5, PDCD10, SERPINI1, MECOM, MYNN, PHC3, PRKCI,
LINC02068, AC104640.1, TBL1XR1, NDUFB5, MRPL47, ENSG00000288698, ABCC5, EIF2B5, ENSG00000272721, DVL3, THPO, ENSG00000289500, MAGEF1, LOC107986163, MAP3K13, TMEM41A, TMEM41A-DT, SENP2, AC112907.1, LINC02028, ENSG00000231770, TMEM44, ENSG00000229334, LSG1, SDHAP1,
TFRC, ENSG00000289219, DYNLT2B, TM4SF19-AS1, ENSG00000272741, RNF168, SENP5, ENSG00000289446, MELTF, RUBCN, ENSG00000226435, ENSG00000291192, PIGG, ZNF721, SLC49A3, SLC26A1, MAEA, TACC3, TMEM129, NICOL1, ZFYVE28, CFAP99, RNF4, FAM193A, ENSG00000249673,
LRPAP1, MSX1, MRFAP1L2, LINC02482, KIAA0232, MIR4274, AFAP1, ABLIM2, ENSG00000290015, WDR1, RNA5SP155, ENSG00000289865, ZNF518B, RAB28, BOD1L1, MIR5091, NCAPG, DCAF16, LCORL, ZCCHC4, TBC1D19, PGM2, KLF3, ENSG00000231160, KLHL5,
UGDH, UGDH-AS1, N4BP2, ENSG00000205794, RHOH, AC095057.2, RBM47, GUF1, GNPDA2, SNORA26, DANCR, LOC107986281, MIR4449, SCFD2, TMEM165, SRD5A3-AS1, ENSG00000283156, ENSG00000290817, SPMAP2L, REST, NOA1, RNA5SP527, MOB1B, MOB1B-AS1, DCK,
ANKRD17, ANKRD17-DT, NUP54, ENSG00000286074, MRPL1, AFF1, C4orf36, NUDT9, PYURF, PIGY, PIGY-DT, HERC3, CCSER1, SMARCAD1, SMARCAD1-DT, TSPAN5, ENSG00000260641, EIF4E, AC019131.1, MTTP, TRMT10A, H2AZ1, ENSG00000245322, ENSG00000224207, UBE2D3,
CISD2, CXXC4-AS1, AC004069.1, CYP2U1, HADH, CASP6, ELOVL6, ZGRF1, LARP7, UGT8, METTL14, METTL14-DT, GTF2IP12, ENSG00000291203, EXOSC9, BBS7, BBS7-DT, BLTP1, PLK4, LINC02615, LOC101927259, AC078850.2, PABPC4L, NOCT, ENSG00000245112,
ZNF827, PRMT9, SH3D19, FHDC1, TMEM131L, ENSG00000249819, ETFDH, C4orf46, PPID, FAM218A, ENSG00000198948, NEIL3, AGA, LINC01098, TRAPPC11, RWDD4, CASP3, PRIMPOL, ACSL1, CYP4V2, FLJ38576, LOC105377603, ENSG00000249378, ENSG00000289879, SDHA,
CCDC127, ENSG00000286001, CLPTM1L, ENSG00000286388, ENSG00000271119, ENSG00000291055, ENSG00000188002, SDHAP3, ENSG00000248118, ENSG00000286970, PURPL, AMACR, ENSG00000289791, TTC23L, TTC23L-AS1, SKP2, LMBRD2, NADK2, NIPBL, NIPBL-DT, NUP155, LIFR, LIFR-AS1, AC008875.3, TMEM267,
AC114956.3, NNT, ENSG00000248092, MRPS30, MRPS30-DT, MOCS2, MOCS2-DT, ARL15, ENSG00000288957, MCIDAS, SLC38A9, IL6ST, IL6ST-DT, ANKRD55, PLK2, DEPDC1B, ENSG00000287434, SMIM15, ENSG00000251279, SREK1IP1, CWC27, SREK1, AC025442.1, PIK3R1, ENSG00000248884,
SLC30A5, KGD4, BTF3, ENSG00000272525, HMGCR, AC008897.2, POC5, AP3B1, ENSG00000254170, JMY, TENT2, MTX3, COX7C, CCNH, ENSG00000285190, MEF2C-AS2, MEF2C, POLR3G, MBLAC2, SLF1, KIAA0825, AC025766.1, ARSK, SKIC3, RFESD,
CAST, RGMB, RGMB-AS1, CHD1, LOC100289230, TSLP, WDR36, AC008572.1, STARD4, STARD4-AS1, TRIM36, COMMD10, ENSG00000271918, DTWD2, SRFBP1, CEP120, GRAMD2B, ENSG00000250602, C5orf63, ENSG00000279446, HINT1, RAPGEF6, FNIP1, ENSG00000273217, ENSG00000279584,
ACSL6, LINC02863, IRF1, RAD50, TH2LCRR, RNA5SP192, GDF9, UQCRQ, SKP1, PPP2CA, MIR3661, ENSG00000270177, ENSG00000272772, CDKL3, JADE2, SAR1B, MTND4P12, MTND5P11, ENSG00000263963, HNRNPA0, ENSG00000120709, CDC25C, RPL7P19, CTNNA1, PAIP2,
DNAJC18, TMCO6, IK, NDUFA2, MIR3655, WDR55, HARS2, HARS1, TAF7, ENSG00000288095, GNPDA1, GRPEL2, ENSG00000285736, MIR145, CAMK2A, ENSG00000253852, DCTN4, SMIM3, IRGM, GM2A, GEMIN5, RNF145, TTC1, CCNG1, ENSG00000254186,
LOC102546299, PANK3, DOCK2, LINC01366, ENSG00000288615, RANBP17, UBTD2, BNIP1, ENSG00000253172, STC2, CPEB4, CEP192P1, AC139493.2, KIAA1191, FGFR4, RAB24, PRELID1, LMAN2, GRK6, ENSG00000279821, DDX41, TMED9, PHYKPL, ZNF354B, HMGB3P22,
LINC00847, HEIH, ENSG00000250900, AC008443.9, TRIM41, MIR4638, RACK1, ENSG00000230438, LINC01011, PSMG4, RPP40, LYRM4-AS1, ENSG00000279368, ENSG00000288860, RIOK1, CAGE1, SLC35B3, ENSG00000285219, GCNT2P1, PAK1IP1, C6orf52, TMEM14B, TMEM14B-DT, ENSG00000272162, SYCP2L,
SMIM13, LOC100130357, ENSG00000145979, ENSG00000289257, SIRT5, RANBP9, ENSG00000285639, ENSG00000287626, ENSG00000232947, MYLIP, RNU6-1114P, NUP153, ENSG00000272269, NHLRC1, ENSG00000289981, ARMH2, TRIM38, H2AC6, H1-4, ENSG00000291338, H2BC5, ENSG00000289117, H2AC7, H2BC7, ENSG00000282988,
H4C5, H3C5P, H4C8, ENSG00000289447, LOC101928743, ENSG00000290055, HCG11, H2BC11, H2AC11, H4C9, ENSG00000290032, H2BC12, MIR3143, H2AC12, H3C10, H4C12, H3C12, H2BC17, H2AC17, ZKSCAN8, ZSCAN9, ZKSCAN4, ZSCAN26, ENSG00000276302, ZSCAN31,
ENSG00000289467, ENSG00000290051, ZSCAN12, SCAND3, SCAND3-AS1, ENSG00000224157, MAS1LP1, ENSG00000229281, AL645939.4, AL645939.5, HLA-A, ENSG00000227766, TRIM39, HCG18, ENSG00000270604, HLA-E, ABCF1, ENSG00000290047, MRPS18B, PPP1R10, DHX16, FLOT1, ENSG00000272273, HCG20, GTF2H4,
ENSG00000288473, VARS2, HCG27, AL662844.4, DDX39B, DDX39B-AS1, ABHD16A, DDAH2, CLIC1, VARS1, ENSG00000289637, SNORD48, SNHG32, WHR1, DXO, PRRT1, AGPAT1, RNF5, MIR6833, GPSM3, AL645941.1, AL645941.3, VPS52, RPS18, CUTA,
ZBTB9, ENSG00000274259, LEMD2, NUDT3, BLTP3A, TAF11, RPL10A, FKBP5, MAPK13, KCTD20, PXT1, SRSF3, PPIL1, C6orf89, PIM1, TBC1D22B, TMEM217, TMEM217B, GLO1, SAYSD1, MOCS1, USP49, BYSL, MED20, ENSG00000288721,
TAF8, RPL7L1, ENSG00000231113, KLHDC3, MEA1, RRP36, CUL7, SRF, TTBK1, ABCC10, YIPF3, POLR1C, XPO5, POLH, GTPBP2, VEGFA, AL136131.3, ENSG00000231881, SCIRT, HSP90AB1, SLC35B2, CDC5L, RPL36P10, CD2AP, ENSG00000270761,
ADGRF4, CRISP1, TMEM14A, CILK1, KIAA1586, ZNF451, PHF3, ENSG00000290002, EEF1A1, SLC17A5, CDC50A, TMEM30A-DT, LINC02542, IBTK, SYNCRIP, ENSG00000271793, SNHG5, ZNF292, LOC124901355, ENSG00000111850, SLC35A1, PM20D2, PM20D2-AS1, UBE2J1, UFL1,
ENSG00000233797, COQ3, LIN28B-AS1, ENSG00000290011, ATG5, RTN4IP1, QRSL1, MTRES1, SEC63, SNX3, ENSG00000286562, Z98742.1, ARMC2, CD164, AL359711.2, LOC105377940, CDK19, REV3L, TRAF3IP2-AS1, TRAF3IP2, FYN, TUBE1, FAM229B, HDAC2, ENSG00000228624,
ENSG00000234117, GOPC, TBC1D32, SMPDL3A, HDDC2, NCOA7, ECHDC1, MED23, ENPP3, RNU4-18P, SLC18B1, AL355881.1, LINC01010, AL445190.1, AHI1, AHI1-DT, MTFR2, MAP3K5, HEBP2, ENSG00000215878, AIG1, ENSG00000229017, FUCA2, LTV1, SF3B5,
UTRN, ENSG00000288551, ADGB, ENSG00000289851, LATS1, LOC645967, TFB1M, TMEM242, ENSG00000271040, ZDHHC14, AL117344.2, SERAC1, GTF2H5, DYNLT1, EZR, AL627422.2, ACAT2, SOD2-OT1, SOD2, IGF2R, PACRG, PRKN, Z97205.2, SFT2D1, LOC100289495,
ENSG00000280057, WDR27, C6orf120, ENSG00000285733, PHF10, AL354892.1, AL354892.2, ERMARD, DYNLT2, FAM120B, PSMB1, PDCD2, LOC105375118, PRKAR1B-AS1, DNAAF5, PRKAR1B, ADAP1, COX19, INTS1, NUDT1, MRM2, ENSG00000286192, LINC02983, FSCN1, ENSG00000235944,
ENSG00000291099, ZDHHC4, CCZ1B, PHF14, VWDE, ARL4A, ENSG00000271253, ETV1, CRPPA, SP4, ENSG00000290069, MALSU1, TRA2A, CYCS, MIR148A, AC010719.1, SKAP2, HOXA5, ENSG00000286478, HIBADH, TAX1BP1, TAX1BP1-AS1, FKBP14, ZNRF2, GGCT,
GARS1, ENSG00000196295, AVL9, BBS9, ENSG00000228015, SEPTIN7, SEPTIN7-DT, STARD3NL, TRGV7, ENSG00000226212, TRG-AS1, VPS41, POU6F2-AS1, CDK13, ENSG00000259826, PSMA2, MRPL32, ENSG00000256646, LOC124901619, COA1, DBNL, ENSG00000288746, YKT6, OGDH, ZMIZ2,
PURB, AC004854.2, DDC, LANCL2, VOPP1, AC099681.2, NIPSNAP2, CCT6P1, LINC03006, CCT6A2P, RABGEF1P1, KCTD7, ENSG00000284461, ENSG00000289015, ENSG00000289177, GTF2IRD1P1, POM121, PMS2P7, STAG3L3, TBL2, BUD23, DNAJC30, CLDN4, METTL27, GTF2IRD1,
ENSG00000242073, POM121C, CCL24, STYXL1, MDH2, LINC03009, PTPN12, PHTF2, TMEM60, AC005008.2, PCLO, RUNDC3B, DBF4, SLC25A40, ADAM22, ENSG00000105793, ENSG00000280440, MTERF1, LOC112267986, CYP51A1, CYP51A1-AS1, FAM133B, VPS50, PON3, ENSG00000290101,
ENSG00000231170, DLX6, ASNS, BRI3, TRRAP, PTCD1, CPSF4, ZNF655, ENSG00000272647, ZSCAN25, ZKSCAN1, ZSCAN21, ZNF3, COPS6, MCM7, AP4M1, LAMTOR4, ENSG00000288976, PMS2P1, ENSG00000272752, ENSG00000290682, PPP1R35, PPP1R35-AS1, AGFG2, LRCH4,
FBXO24, GNB2, UFSP1, MUC12-AS1, TRIM56, SERPINE1, ENSG00000232445, ENSG00000278586, ALKBH4, LRWD1, MIR5090, NAPEPLD, ORC5, ENSG00000228393, ENSG00000239569, PUS7, SYPL1, AC005050.3, LINC02577, HBP1, DLD, DOCK4, ZNF277, ENSG00000277583, LSM8,
FAM3C, ASB15, RNU6-11P, SND1, ENSG00000240790, HILPDA, HILPDA-AS1, ENSG00000273184, GARIN1B, CALU, AHCYL2, STRIP2, AC084864.1, UBE2H, ENSG00000244036, MEST, ENSG00000286214, LINC-PINT, EXOC4, LRGUK, AKR1B1, BPGM, AC083870.1, TMEM140, AC083862.2,
WDR91, ENSG00000271414, MTPN, CREB3L2-AS1, IFT56, FMC1, FMC1-LUC7L2, PARP12, RNU1-58P, NDUFB2, NDUFB2-AS1, MRPS33, AGK, AGK-DT, ENSG00000286171, AC073140.2, PDIA4, ZNF398, ZNF425, RN7SL521P, ZNF212, ZNF746, REPIN1, NOS3, CDK5,
SLC4A2, ABCF2, ABCF2-H2BK1, LINC01003, RBM33, RBM33-DT, AC009403.2, DNAJB6, ENSG00000233038, DYNC2I1, CLN8, KBTBD11-OT1, AC245519.2, ENSG00000291048, CLDN23, ENSG00000254091, TNKS, ENSG00000253695, PINX1, CTSB, DLC1, AC011586.1, VPS37A, CNOT7, NAT1,
XPO7, CHILL1, R3HCC1, LOC105379327, ENSG00000289461, KCTD9, CDCA2, EBF2, TRIM35, PTK2B, EPHX2, CCDC25, RNU6-1276P, ESCO2, LOC100130612, SARAF, AC044849.1, UBXN8, POFUT3, LOC124906685, PLPBP, ADGRA2, EIF4EBP1, AC084024.3, BAG4,
LSM1, DDHD2, AC084024.4, NSD3, AC087623.2, GOLGA7, GPAT4, ENSG00000253133, KAT6A, AP3M2, AC103724.3, SLC20A2, SMIM19, SPIDR, RPS20, SNORD54, ENSG00000253603, CHCHD7, PLAG1, SDCBP, ASPH, MIR4470, GGH, PDE7A, RRS1,
RRS1-DT, VCPIP1, ENSG00000245910, CSPP1, COPS5, NCOA2, TERF1, AC111149.2, ELOC, LOC124901966, ZBTB10, CA13, ENSG00000258256, WWP1, DCAF4L2, RIPK2, PARAIL, OSGIN2, NBN, PDP1, MIR378D2HG, MIR378D2, DPY19L4, INTS8, PLEKHF2,
CFAP418, CFAP418-AS1, UQCRB, UQCRB-AS1, NIPAL2, OSR2, COX6C, AC105328.1, POLR2K, ANKRD46, PABPC1, ENSG00000202360, ZNF706, LOC101927245, ATP6V1C1, AP003550.1, FZD6, LOC105369147, LRP12, EIF3E, EMC2, NUDCD1, ENY2, TRPS1, EIF3H,
UTP23, EXT1, MTBP, MRPL13, C8orf76, ATAD2, RN7SKP155, AC135166.1, RNF139, RNF139-DT, ENSG00000253111, PVT1, ENSG00000278324, MIR1208, MIR7848, NDRG1, AC083843.2, ENSG00000289405, CHRAC1, ENSG00000280035, LINC01300, GLI4, MINCR, ZNF696, ENSG00000272172,
EEF1D, TIGD5, GFUS, ZNF623, PUF60, ENSG00000287222, EXOSC4, AC109322.1, ENSG00000290230, HGH1, MROH1, HSF1, BOP1, FBXL6, SLC52A2, ADCK5, VPS28, GPT, SLC33A2, C8orf82, ZNF251, ZNF34, ZNF252P-AS1, ZNF252P, CDC37L1,
CDC37L1-DT, CD274, RANBP6, UHRF2, KDM4C, ZDHHC21, FREM1, AL512643.2, CCDC171, HAUS6, RPS6, CDKN2B, CAAP1, TZMP1, NDUFB6, DNAJA1, APTX, SMU1, B4GALT1, NFX1, UBAP2, ENSG00000288949, DCAF12, UBAP1, GALT,
ENSG00000258728, LOC730098, AL162231.2, ENSG00000261215, PIGO, PIGO-AS1, ATOSB, RUSC2, LOC101926948, CREB3, MIR6853, GRHPR, SHB, ENSG00000232815, FXN, ENSG00000285130, TJP2, ENSG00000289159, ZFAND5, ENSG00000288865, VPS13A, VPS13A-AS1, UBQLN1, UBQLN1-AS1, KIF27,
ISCA1, CTSL, SPIN1, LOC124902204, SPTLC1, IARS1, IPPK, ZNF484, CARD19, LOC101927993, PTPDC1, ERCC6L2-AS1, ERCC6L2, CDC14B, AL590705.1, ENSG00000254483, SUGT1P4-STRA6LP, TRMO, AL499604.1, ANP32B, TRIM14, SEC61B, ALG2, AL359710.1, SMC2,
NIPSNAP3A, NIPSNAP3B, SLC44A1, TXN, DNAJC25, DNAJC25-GNG10, LRRC37A5P, SUSD1, ENSG00000225513, HDHD3, RGS3, ATP6V1G1, FBXW2, B3GALT9, CUTALP, PHF19, GSN, STOM, LOC102723324, TTLL11, NDUFA8, MORN5, PDCL, RC3H2, ZBTB26,
RPL35, ARPC5L, GAPVD1, ZBTB43, ZBTB34, LRSAM1, RPL12, ST6GALNAC6, DPM2, EEIG1, SLC25A25, DNM1, GLE1, ZDHHC12, ENSG00000223478, ZER1, NUP188, DOLK, DOLPP1, AL592211.2, ENSG00000204055, IER5L, LINC01503, AL353803.4, TOR1B,
C9orf78, USP20, ENSG00000289933, ABL1, LOC128092248, ENSG00000289000, TTF1, GFI1B, GTF3C5, LOC105376306, SURF6, REXO4, RNU6ATAC, MRPS2, PIERCE1, ENSG00000238058, UBAC1, GPSM1, ENSG00000289701, CARD9, MIR4673, SNHG7, PHPT1, EDF1, FBXW5,
C8G, MIR3621, SSNA1, ANAPC2, TPRN, MT-ND1, MT-TL1, MT-ND6, MT-CYB, MT-TE, PPP2R3B, AL732314.6, LINC00102, GYG2, AC003685.1, TMSB4X, ENSG00000289959, GEMIN8, DDX53, PRDX4, SAT1, SAT1-DT, LOC127933115, CXorf58, APOO,
KLHL15, EIF2S3, PDK3, TAB3, TSPAN7, BCOR, LINC03099, KDM6A, ZNF674-AS1, ZNF674, USP11, ZNF41, ENSG00000196741, ARAF, ENSG00000289890, ZNF81, RBM3, AC115618.1, AC231533.1, HDAC6, SLC35A2, ENSG00000279155, OTUD5, RNU6-722P, ENSG00000288908,
WDR45, ENSG00000288053, GPKOW, ENSG00000280116, ENSG00000289245, GSPT2, KANTR, AL591212.1, PHF8, TSR2, PFKFB1, VCF2, USP51, ENSG00000288739, AL034397.2, YIPF6, ENSG00000289038, EFNB1, FTX, ENSG00000277922, CHM, TRMT2B, BTK, MORF4L2, ENSG00000231154,
FAM199X, DNAAF6, NUP62CL, PSMD10, ATG4A, NXT2, ALG13, LINC01285, SLC25A5, SLC25A5-AS1, UBE2A, ZBTB33, LAMP2, MCTS1, XPNPEP2, BCORL1, AIFM1, AL139234.1, RBMX2, ENOX2, PHF6, LINC02243, RTL8C, RTL8A, ZNF449,
ZNF75D, INTS6L, INTS6L-AS1, SLC9A6, ENSG00000231513, HTATSF1, ENSG00000225400, AL683813.1, RBMX, FGF13, MAGEC1, FMR1, FMR1-AS1, ENSG00000274086, FMR1NB, MTM1, CSAG1, MAGEA12, CSAG4, ABCD1, IDH3G, SSR4, RPL10, DNASE1L1, TAFAZZIN,
LAGE3, FAM3A, DKC1, CMC4, BRCC3, MTCP1
